Non-coding RNA: tRNA: methylation
Caenorhabditis elegans, WormCat

Genes (15):
alkb-8, C04H5.1, trm-2A, nsun-2, metl-1, trmt-10C.1, C35D10.12, Y71F9AL.1, C23G10.7, C53A5.17, trm-61A, trm-1, alkb-1, F40F9.10, trmt-10C.2
